Organism: Homo sapiens
Source: Enrichr library Rare Diseases GeneRIF Gene Lists
Set type: genes associated with a disease
Resource: https://www.ncbi.nlm.nih.gov/gene/about-generif

Genes (76):
- MTNR1B (melatonin receptor 1B)
- SLC2A2 (solute carrier family 2 member 2)
- PSMD9 (proteasome 26S subunit, non-ATPase 9)
- CDKN2A (cyclin dependent kinase inhibitor 2A)
- PCBD1 (pterin-4 alpha-carbinolamine dehydratase 1)
- CELA3B (chymotrypsin like elastase 3B)
- FTO (FTO alpha-ketoglutarate dependent dioxygenase)
- CYB5R4 (cytochrome b5 reductase 4)
- HNF4A (hepatocyte nuclear factor 4 alpha)
- CRP (C-reactive protein)
- MED25 (mediator complex subunit 25)
- CELP (carboxyl ester lipase pseudogene)
- GLUD1 (glutamate dehydrogenase 1)
- CEL (carboxyl ester lipase)
- GCK (glucokinase)
- IDE (insulin degrading enzyme)
- KLF11 (KLF transcription factor 11)
- ACE2 (angiotensin converting enzyme 2)
- NEUROG3 (neurogenin 3)
- MIR34A (microRNA 34a)
- TSPAN8 (tetraspanin 8)
- KCNJ11 (potassium inwardly rectifying channel subfamily J member 11)
- MIR21 (microRNA 21)
- CTSD (cathepsin D)
- NR0B2 (nuclear receptor subfamily 0 group B member 2)
- NKX6-1 (NK6 homeobox 1)
- HNF1A (HNF1 homeobox A)
- DPP4 (dipeptidyl peptidase 4)
- PPARG (peroxisome proliferator activated receptor gamma)
- PAX4 (paired box 4)
- RFX6 (regulatory factor X6)
- CDKAL1 (CDKAL1 threonylcarbamoyladenosine tRNA methylthiotransferase)
- CD36 (CD36 molecule (CD36 blood group))
- TCF7L2 (transcription factor 7 like 2)
- NEUROD1 (neuronal differentiation 1)
- BLK (BLK proto-oncogene, Src family tyrosine kinase)
- LGR5 (leucine rich repeat containing G protein-coupled receptor 5)
- BMP3 (bone morphogenetic protein 3)
- G6PC1 (glucose-6-phosphatase catalytic subunit 1)
- IGF2BP2 (insulin like growth factor 2 mRNA binding protein 2)
- HLA-DRB1 (major histocompatibility complex, class II, DR beta 1)
- DNASE1 (deoxyribonuclease 1)
- GHRL (ghrelin and obestatin prepropeptide)
- MIR24-1 (microRNA 24-1)
- APPL1 (adaptor protein, phosphotyrosine interacting with PH domain and leucine zipper 1)
- ISL1 (ISL LIM homeobox 1)
- BAD (BCL2 associated agonist of cell death)
- HNF1B (HNF1 homeobox B)
- HHEX (hematopoietically expressed homeobox)
- MC4R (melanocortin 4 receptor)
- ADAMTS9 (ADAM metallopeptidase with thrombospondin type 1 motif 9)
- FOXP3 (forkhead box P3)
- CDC123 (cell division cycle 123)
- PDX1 (pancreatic and duodenal homeobox 1)
- APOM (apolipoprotein M)
- PASK (PAS domain containing serine/threonine kinase)
- JAZF1 (JAZF zinc finger 1)
- FXYD2 (FXYD domain containing ion transport regulator 2)
- SLC30A8 (solute carrier family 30 member 8)
- CDKN2B (cyclin dependent kinase inhibitor 2B)
- REG1A (regenerating family member 1 alpha)
- NOTCH2 (notch receptor 2)
- THADA (THADA armadillo repeat containing)
- ABCC8 (ATP binding cassette subfamily C member 8)
- SI (sucrase-isomaltase)
- CAMK1D (calcium/calmodulin dependent protein kinase ID)
- ZNHIT2 (zinc finger HIT-type containing 2)
- CCL2 (C-C motif chemokine ligand 2)
- GLIS3 (GLIS family zinc finger 3)
- KCNJ16 (potassium inwardly rectifying channel subfamily J member 16)
- WFS1 (wolframin ER transmembrane glycoprotein)
- GCKR (glucokinase regulator)
- TGM2 (transglutaminase 2)
- INS (insulin)
- YWHAZ (tyrosine 3-monooxygenase/tryptophan 5-monooxygenase activation protein zeta)
- ONECUT1 (one cut homeobox 1)

Gene list: Maturity-onset diabetes of the young
